Organism: Homo sapiens
Source: Harmonizome dataset Pathway Commons Protein-Protein Interactions
Set type: interacting protein
Association: protein-protein associations from low-throughput or high-throughput protein-protein interaction data
Measurement: association by data aggregation

Genes (164):
ACTB, ALB, ALDOA, ANGPT2, ANKAR, ANXA2, ASPH, ATP1A1, ATP5F1A, ATP6V1G2, BOLA2, BPNT1, CAB39, CALB1, CALCOCO2, CALM1, CALU, CDIPT, CEP290, CKB, CKM, CKMT1A, CNTNAP2, CPLX1, CRISPLD2,
DCD, DDAH1, DNAJA1, DNM1, DPYSL2, DRC4, DSG1, DSP, DTD1, DYNLL1, ECH1, EEF1A1, EIF5A, EMD, ENO3, ERC2, EXOC1, EXOC4, FAR1, FBXO2, FH, FLG2, FLNA, FLNC, FSCN1,
FYCO1, GAPDH, GDI1, GDI2, GEMIN2, GEMIN4, GNAI1, GPC4, GRB10, GSTM1, GUK1, HADHA, HADHB, HBA2, HIRIP3, HNRNPA2B1, HNRNPF, HRNR, HSP90AA1, HSPA5, HSPA6, HSPA8, HSPA9, HSPB1, IGHG1,
IQCB1, IQGAP3, ITGA11, LDHAL6A, LOX, LPCAT2, LTN1, MAG, MAP1B, MAPRE1, MDH1, MRPL16, MSR1, MYH9, MYO1C, NAP1L1, NEFM, NUDT3, NUP188, OXCT1, PAFAH1B1, PCP4, PEA15, PEBP1, PFDN2,
PGAM1, PGD, PGK1, PPP3R1, PRDX1, PRKDC, PSMA1, PSMA2, PSMA3, PSMA4, PSMA5, PSMA6, PSMA7, PSMB1, PSMB2, PSMB3, PSMB5, PSMB6, PSMB7, PTPN11, QDPR, RAB14, RAB1A, RAB35, RAB3C,
RCN2, RNH1, RRBP1, SEC16A, SERPINH1, SGPL1, SH3BGRL2, SKP1, SLC25A3, SLC5A3, SMN2, SPATA24, SQOR, STXBP1, SVOPL, SYN2, THBS1, TPI1, TRIM21, TUBA1A, TUBA1B, TUBA1C, TUBA4A, TUBA4B, TUBB,
TUBB2A, TUBB3, TUBB4B, TUBB6, TUBB8, TWF2, UBE2K, UBE2V1, UBE3B, UCHL1, VAMP2, XPOT, YBX1, YWHAB

Gene set: PCP4L1
Purkinje cell protein 4 like 1.  (NCBI Entrez Gene Database, 654790)
Link: http://www.ncbi.nlm.nih.gov/gene/654790
